# PICALM

Organism: Homo sapiens
Source: Enrichr library BioPlex 2017
Set type: proteins that physically interact with the named protein or belong to its complex
Resource: http://bioplex.hms.harvard.edu/

Genes (10):
- AP2A1 (adaptor related protein complex 2 subunit alpha 1)
- BMP2K (BMP2 inducible kinase)
- CLINT1 (clathrin interactor 1)
- CLTCL1 (clathrin heavy chain like 1)
- EPS15 (epidermal growth factor receptor pathway substrate 15)
- GTSE1 (G2 and S-phase expressed 1)
- PIK3C2A (phosphatidylinositol-4-phosphate 3-kinase catalytic subunit type 2 alpha)
- RALBP1 (ralA binding protein 1)
- SNRNP27 (small nuclear ribonucleoprotein U4/U6.U5 subunit 27)
- STAMBPL1 (STAM binding protein like 1)
